Compounds and their targets, DGIdb
Organism: Homo sapiens
Each line gives the genes, then the name.

TNFRSF8 (TdgClinicalTrial); CD19 (antibody, binder; ChEMBL, GuideToPharmacology, TTD) -> TAFASITAMAB
TNFRSF8 (agonist; ChEMBL, TTD) -> SGN-30
TNFRSF8 (antibody; GuideToPharmacology, TdgClinicalTrial); FCGR3A (antibody; GuideToPharmacology) -> AFM13
TNFRSF8 (antibody; MyCancerGenome) -> BRENTUXIMAB
TNFRSF8 (binder; ChEMBL) -> HEFI-1
TNFRSF8 (other/unknown; ChEMBL, TTD, TdgClinicalTrial) -> IRATUMUMAB
TNFRSF9 (GuideToPharmacology) -> 4-1BB LIGAND
TNFRSF9 (TTD) -> Anti-CD137
TNFRSF9 (TTD) -> CD137 CAR-T Cell
TNFRSF9 (TTD) -> MG7-CART
TNFRSF9 (TTD); CD28 (TTD) -> CD28 and CD137 CAR-T Cells
TNFRSF9 (agonist, antibody; ChEMBL, GuideToPharmacology, TALC, TTD) -> URELUMAB
TNFRSF9 (agonist, antibody; ChEMBL, GuideToPharmacology, TTD) -> UTOMILUMAB
TNFRSF9 (agonist; GuideToPharmacology); NECTIN4 (GuideToPharmacology) -> BT7480
TNFSF10 (TTD) -> RECOMBINANT ADENOVIRUS 5 ENCODING TUMOR NECROSIS FACTOR-RELATED APOPTOSIS-INDUCING LIGAND
TNFSF10 (TTD) -> DA-3607
TNFSF11 (TTD, TdgClinicalTrial) -> ALX-0141
TNFSF11 (TTD, TdgClinicalTrial) -> CEP-37251
TNFSF11 (inhibitor; ChEMBL, ClearityFoundationClinicalTrial, TEND, TTD, TdgClinicalTrial); TNFRSF11A (antibody; TALC); BRAF (JAX-CKB) -> DENOSUMAB
TNFSF12 (TTD) -> BIIB 023
TNFSF12 (inhibitor; ChEMBL) -> BIIB-023
TNFSF12 (inhibitor; ChEMBL, TTD) -> RO-5458640
TNFSF13 (inhibitor; ChEMBL) -> SIBEPRENLIMAB
TNFSF13B (antibody, inhibitor; ChEMBL, MyCancerGenome, PharmGKB, TTD, TdgClinicalTrial) -> BELIMUMAB
TNFSF13B (inhibitor; ChEMBL) -> BRIOBACEPT
TNFSF13B (inhibitor; ChEMBL); IL17A (inhibitor; ChEMBL) -> TIBULIZUMAB
TNFSF13B (inhibitor; ChEMBL, TTD, TdgClinicalTrial) -> BLISIBIMOD
TNFSF13B (inhibitor; ChEMBL, TTD, TdgClinicalTrial) -> TABALUMAB
TNFSF13B (inhibitor; ChEMBL, TdgClinicalTrial); TNFSF13 (inhibitor; ChEMBL, TTD, TdgClinicalTrial) -> ATACICEPT
TNFSF14 (inhibitor; ChEMBL) -> QUISOVALIMAB
TNFSF4 (inhibitor; ChEMBL) -> OXELUMAB
TNFSF4 (inhibitor; ChEMBL) -> KY-1005
TNIK (inhibitor; GuideToPharmacology) -> COMPOUND 21K [PMID: 34985886]
TNIK (inhibitor; GuideToPharmacology) -> COMPOUND 5 [PMID: 23232060]
TNK2 (TTD) -> US8481733, 106
TNK2 (TTD) -> US8481733, 118
TNK2 (TTD) -> US8481733, 95
TNK2 (TTD) -> BDBM50379214
TNK2 (inhibitor; GuideToPharmacology); LCK (inhibitor; GuideToPharmacology) -> COMPOUND 30 [PMID: 17280833]
TNKS (inhibitor; GuideToPharmacology) -> AZ6102
